Cell type: Plasmacytoid dendritic cells
Species: Homo sapiens
Database: PanglaoDB
Organ: Immune system
Germ layer: Mesoderm

Canonical markers (50):
- BCL11A (BCL11 transcription factor A)
- BLNK (B cell linker)
- BST2 (bone marrow stromal cell antigen 2)
- CARD6 (caspase recruitment domain family member 6)
- CCR7 (C-C motif chemokine receptor 7)
- CCR9 (C-C motif chemokine receptor 9)
- CD4 (CD4 molecule)
- CD80 (CD80 molecule)
- CD83 (CD83 molecule)
- CD86 (CD86 molecule)
- CD8A (CD8 subunit alpha)
- CDH1 (cadherin 1)
- CLEC4C (C-type lectin domain family 4 member C)
- CLEC4G (C-type lectin domain family 4 member G)
- CUX2 (cut like homeobox 2)
- CXCR3 (C-X-C motif chemokine receptor 3)
- CXCR4 (C-X-C motif chemokine receptor 4)
- DERL3 (derlin 3)
- ERN1 (endoplasmic reticulum to nucleus signaling 1)
- ETV6 (ETS variant transcription factor 6)
- GPR183 (G protein-coupled receptor 183)
- GRM8 (glutamate metabotropic receptor 8)
- GZMB (granzyme B)
- IGLL1 (immunoglobulin lambda like polypeptide 1)
- IL17RB (interleukin 17 receptor B)
- IL3RA (interleukin 3 receptor subunit alpha)
- IRF5 (interferon regulatory factor 5)
- IRF7 (interferon regulatory factor 7)
- IRF8 (interferon regulatory factor 8)
- ITM2C (integral membrane protein 2C)
- JCHAIN (joining chain of multimeric IgA and IgM)
- KLK1 (kallikrein 1)
- LAMP5 (lysosome associated membrane protein 5)
- LILRA4 (leukocyte immunoglobulin like receptor A4)
- MAP3K8 (mitogen-activated protein kinase kinase kinase 8)
- MCTP2 (multiple C2 and transmembrane domain containing 2)
- MZB1 (marginal zone B and B1 cell specific protein)
- NIBAN3 (niban apoptosis regulator 3)
- NRP1 (neuropilin 1)
- PACSIN1 (protein kinase C and casein kinase substrate in neurons 1)
- PRKCA (protein kinase C alpha)
- PTCRA (pre T cell antigen receptor alpha)
- S100A8 (S100 calcium binding protein A8)
- SERPINF1 (serpin family F member 1)
- SLC15A4 (solute carrier family 15 member 4)
- SPIB (Spi-B transcription factor)
- TCF4 (transcription factor 4)
- TLR7 (toll like receptor 7)
- TLR9 (toll like receptor 9)
- ZFAT (zinc finger and AT-hook domain containing)

Other markers (5):
ARHGAP9, CD40, MAP3K2, TNFSF13B, TRADD
